# Hif1a (hypoxia inducible factor 1, alpha subunit)

Organism: Mus musculus
Source: ChIP-Atlas target genes
Method: ChIP-seq peaks within 5 kb of the transcription start site, averaged over public experiments; at most 1,000 genes are listed

Genes ranked by mean peak score (1000):
Cldn34d, Tcstv3, Narf, Ankrd37, Brox, Aida, Pgam1, Eno1, Kdm3a, Slc16a3, P4ha1, Pnrc1, Gpi1, Pdk1, Ldha, Pfkl, 1600014C23Rik, Rlf, Alkbh5, Tmem125, Zfp292, Bnip3, Fam162a, Mix23, Lactbl1,
Bnip3l, Bsg, Mif, Pgk1, Sh3gl1, Chaf1a, Pkm, Seh1l, Gabpb2, Ccdc126, Mrpl54, Apba3, Gapdh, Clcn3, Higd1a, Aldoa, Kdm6b, Tpgs1, Hk2, Ddit4, Ankzf1, Samtor, Pfkfb3, Kdm5b, Mgarp,
Grhpr, Tpi1, Spsb2, Rps3a1, Pgm1, Kpna1, Plod2, Rsbn1, Mettl9, Mrpl45, Cox8a, Ero1a, Rnf19a, Hilpda, Myo1h, Rab24, Prelid1, Tfrc, Asmt, Kank3, G2e3, Rnf145, Coxfa4l2, Dph6, Slc2a1,
Stc2, Gbe1, Ubn2, Pfkp, Lonp1, Catsperd, Pcm1, Kdm4b, Zap70, Cipc, Il31ra, Nampt, Wwox, Ppp1r3g, Trmo, Kmt2e, Tmem214, Terf1, Mettl23, Ube2g1, Tob1, Aoc3, Trappc5, Fcor, Adm,
Ruvbl2, Gys1, Unc13a, Znhit1, Plod3, Npm1, Oasl1, Zfp719, Gmppa, Rab39a, Sf3b1, Ccng2, Hddc2, Galk1, Trappc6a, Bloc1s3, Abhd6, Wsb1, Zfp607b, Rpl10l, P4ha2, Hk1, Nfkbiz, Maff, Dars1,
Slc30a9, Sirt6, Ankrd24, P4hb, Zfp106, Snap23, Raver1, Asph, Msra, Eid1, Zfp654, Cggbp1, Sap30, Anxa2, Glo1, Or6c213, Khsrp, Fhad1, Vdac1, Gm45521, Hjurp, A730008H23Rik, B4galnt2, Gas2, Fancf,
Usf2, Cep295, Ciart, Mthfd1l, Nek1, Nup50, Sspn, Tnfsf9, Tomt, Lamtor1, Rwdd2b, Ltn1, Dennd2c, Rnf7, Mfsd8, Tjp3, Map2k1, Upp1, Ppp1r3c, Atxn7l2, Spidr, Bcl6b, Ttc14, Znhit2, Mrpl49,
Fau, Rgs11, Pdia2, Arhgdig, Zfp609, Cstf1, Aurka, Cited2, Adck5, Dnmt3l, Eif2b5, Rbpj, Nabp1, Myl7, Fam168a, Pcx, Sap18b, Sap18, Kmt5b, Actr3, Trim59, Galnt6, Me2, Top3a, Smcr8,
Mpp2, M6pr, Dyrk1a, Vgll4, Haao, Mkrn1, Metap1d, Ddx49, Cope, Ddt, Aire, Nelfa, Aldoc, Phyh, Tmem42, Tet2, Prelid2, Gskip, Atg2b, Cenpu, Rad18, Pigz, Ubald1, Mfap3, Fam114a2,
Snx1, Ciao2a, Ccdc107, Kansl3, Fer1l5, Iba57, Ube2n, Clybl, Pcgf5, Dchs2, Tnk1, Agl, Eps15, Bhlhe40, Naa16, Etfbkmt, Llgl1, Fut10, Fam117b, Zfp870, Pgp, Bricd5, Rad23b, Tuba1b, Mindy4,
Ier3, Flot1, Itpkc, Coq8b, Lrif1, Cdkn1a, Zfp653, Slc9a1, Atr, 1700065D16Rik, Pdk3, Ufsp2, Cfap96, Hook2, Tbrg1, Blm, Dctpp1, Zfp446, Ints10, Rpl5, Israa, Pgd, Tial1, Duxf4, Usp3,
Tsga10, Sec24d, Dap, Opa3, Epop, Foxo3, Mical3, Mbd3, Slc6a6, Imp4, Vma22, Kdm2a, Pms2, Aimp2, AW146154, Ccdc158, Ube2q1, Ppp1r15a, Plekha4, Emsy, Tsn, Eef2, Cbx8, Muc2, Dnajc16,
Casp9, Spmip3, Fzr1, Arln, Eif2s2, Tfap4, Atp5mg, Gtf2e2, Kmt2c, Tmem45a, Arid2, Tut1, Podxl, Ntmt1, Tmub1, Fastk, Pofut2, Agbl5, Agfg1, Pkp2, Adh5, Dap3, Grm4, Setd5, Loxl2,
Xpot, Nfx1, Ppp1cb, Abhd18, Mmachc, Ccdc163, S1pr4, Ncln, Bax, Scrt1, Tubb5, Mdc1, Map3k1, Vars1, D17H6S56E-5, Phf12, Ak4, Bnip1, G3bp2, Uspl1, Gid4, Sfi1, Ppme1, C2cd3, Mrps28,
Vapb, Ulbp3, Peak1, Hmg20a, Rabggta, Irf2bp2, Aaas, Slc37a4, Chka, Cdh12, Nfkb2, Arrb1, Bcl7b, Exoc7, Unc13b, Atxn2l, Stt3b, Trappc9, Josd1, Gtpbp1, Trak1, Kcnj4, Ncaph2, Lmf2, Lrrc51,
Map2k6, Fnbp4, Pgm2, Nfyb, Zfp395, Tube1, Fam229b, Ttc41, Hsp90b1, Msantd3, Ndufv3, Syt7, Polr2d, Rassf1, Klhl9, Gzf1, Tcam1, Smarcd2, Ccne1, Alyref2, Trmt112, Prdx5, Fnip2, Sdad1, Uso1,
Wwp1, Rnf32, Mast3, Ube2v1, Sart3, Lamp1, Iscu, Msi2, Borcs6, E2f1, Ppp1r13l, Polr1g, H2bc24, H2bc23, H2ac24, H2ac23, Catsperq, Slc52a2, Fbxl6, Mnt, Rora, Insig2, Kdsr, Bub1, U2surp,
Prcc, Vps13d, Tmem97, Mt1, Wiz, Lnpep, Adm2, Trip4, Tex264, Atp6v0d1, Agrp, Tyw3, Cryz, Spats1, Pde8a, Vegfa, Rps29, Ap5s1, Snx18, Fntb, Tomm6, Supv3l1, Mia2, Dcps, Vmn2r102,
L1td1, Hnrnpa0, Mxi1, Snapc1, Ptbp1, Lactb2, Fut9, Atp7b, Alg11, Scaf11, Casz1, Ptch1, Sgms1, Map3k10, Tex14, Rdm1, H4c17, Siah2, Helb, Prkcsh, Odad3, Noxo1, Gfer, Eapp, Cfap20dc,
Hat1, Gtf3c6, Tnfaip3, Nadk2, Mindy2, Serpine1, Atn1, Hdac4, Rcor1, Snrnp25, Ace, Xpnpep1, Agap2, Atp11b, Marchf9, Cdk4, Nrxn1, Uba6, Hdgf, Trib3, Lamb2, Foxk1, Adgrl1, Entpd6, Stub1,
Psd, Jmjd8, Fbxl15, Rcor2, Tdg, Srrm2, Tnfrsf12a, Thoc6, Hcfc1r1, Gamt, Dazap1, Fosb, Msh6, Saysd1, Acp6, Bcar1, Tbl2, Dbnl, 2310022B05Rik, Zcchc10, Mcm3, Ube2z, Sde2, Sacm1l, Impa2,
Atp6v1h, Srebf1, Spry1, Maml1, Yipf5, Srr, Smg6, Rhbdl1, Vps8, Pih1d1, Aldh16a1, Saraf, Tmcc1, Isca1, Glg1, Ier3ip1, Pdxp, Klf8, Ing3, Dynll1, Gm13285, Tmx4, Rps24, Polr3a, Zfp119b,
Vapa, Smurf1, Matr3, Rbm48, Pex1, H2bc4, H2ac6, Thnsl1, Enkur, Gli1, Trim33, Add3, Kdm5c, Osbpl5, Galnt12, Rer1, Morn1, Zbtb40, Triobp, Taf12, Pygl, Fabp3, Prr19, Pafah1b3, Usp36,
Mat2b, Pvr, Neurl2, Ctsa, Pcyt1b, Wdr54, 1700003E16Rik, Bmpr1a, Cbln1, Csnk1g1, Sccpdh, Zmym6, Gm13283, Maco1, Zfp62, Zfp532, Lmbr1l, Rap2b, Ssbp2, Nrn1, Dynlt2a2, Dynlt2a3, Zmiz1, Ebi3, Skil,
Desi2, Cry2, Kmt2a, H4c18, Gm2237, Irgq, Rapgef6, Igf1r, Poldip3, Pin1, Pes1, Rgl2, Rab6a, Gm13279, Fam227b, Dtwd1, Usp37, Cnot9, Vmn2r4, Xrcc6, Desi1, Ss18l1, Psma7, Ctdp1, Zbtb7b,
Rnmt, Mims1, Myh7b, Chlsn, Fzd7, Dpp6, Papss1, Tbcel, Tmem107, Gm13286, Eif5a, Dyrk1b, Arf4, Cnpy3, Ddx18, Prickle1, Epn1, Esr1, Arid1a, Kbtbd11, Rab33b, Exoc2, Sptbn4, Mphosph10, Mcee,
Lemd2, Gm13275, Foxj1, Pold1, Large1, Scamp1, Lrrc10, Susd6, Eed, Usp28, Vps37a, Cnot7, Stx11, Nherf2, Actl10, 1700003F12Rik, Atf7, 1810055G02Rik, Larp4, Dux, Insr, Get1, Dph2, B4galt2, Atp6v0b,
Per1, Gm13271, Tcp1, Mrpl18, Gm13278, Rnf6, Nfil3, Atp6v0c, Amdhd2, Zbtb37, Washc2, Ube2i, Nudt19, Stk11, Calm3, Sec16a, Plekha2, Gm10710, Gas2l1, Trp53rka, Nemf, Ywhae, Ache, Clk3, Pafah1b2,
Egln1, Ogfod3, Hexd, Srsf1, Rnf217, Rfc1, Plod1, 2510039O18Rik, Net1, Prdm4, Nrf1, Nr6a1, Csf2ra, Erdr1x, Ddost, Tmem235, Flywch1, Dad1, Abhd4, Tmcc3, Jarid2, Errfi1, H4c8, H3c8, H2ac10,
Nub1, Itgb1bp1, Cpsf3, Lekr1, Sirt4, Zfp664, Ccdc92, Spred1, Ptprs, Srp54a, Cbx5, Tcte3, Dffb, Cep104, Borcs7, Sdccag8, Cep170, Rtf2, Tusc3, Rfx1, Kctd17, Gde1, Rab1a, Rwdd1, Casc3,
Phf20, Cstf2, Zfp12, Mafg, Pip5k1c, Unc5a, Picalm, Parp9, Dtx3l, Proser1, Nhlrc3, Dennd4b, Zfat, Cyp1a1, Vmn1r2, Cks2, Ppat, Paics, Golga7, Stpg3, Nelfb, Cep85, Hmbs, Matcap1, Septin2,
Hdlbp, Ermardl2, Lama5, Srsf10, Fanci, Chmp7, Trim65, Plbd2, Maml3, Gatd3a, Prdm15, Arhgap45, Vamp2, Morf4l1, Gls, Phospho1, Eif6, Ppp1r3b, Pcid2, Cul4a, Txnl4b, Dhx38, Tdrd3, Ints4, Noct,
Zcchc3, Gm3739, 6820408C15Rik, Rnf113a1, Ndufa1, Sik3, Slc25a11, Rnf167, Zfp770, B3galnt2, Cul3, Nr1h2, Klhl18, Kif9, Dot1l, Vps26c, Ccdc88c, Klf13, 4931429L15Rik, Cux1, Faah, Rars2, Orc3, Pemt, Ubb,
Patz1, Birc6, Nkap, Isy1, Hps1, Vps28, Spred2, Ermardl1, Evl, Ankrd50, Usp2, Tk1, Afmid, Gdi2, Wdr89, Asxl1, Vps13b, Ubc, Sos1, Tut7, Rbbp6, Max, Zfp764l1, Fam243, Heatr9,
Slc35h1, Lztfl1, Ifngr1, Wdr90, Asxl2, Ubap2l, Ltap1, Nagpa, Rundc1, Ptges3l, Gpx4, Cwc25, Sema6b, Acp5, Rbsn, Cd47, Ube2o, Sec11a, Fam184b, Mettl22, 1700122O11Rik, Prkacb, Eaf2, Dhodh, Snx21,
Denr, Ybx1, Srd5a1, Sinhcaf, Nsun2, Cdk2ap2, Caprin1, Ncam1, Gne, Gdf3, Cep350, Cstpp1, Pole4, Gm20346, Trim27, Crem, Tmbim6, Hspa9, Ark2c, Isoc2b, Mycbp2, Ifna13, Tmtc2, Ell, Golga1,
Usp49, Myh7, Eid2b, Tpr, Scyl1, Odr4, Mos, Wdr4, Tmbim4, H4f16, H2aj, Gosr2, Kdelr3, Tle3, Marchf8, Ankrd11, Tle6, Slc39a10, C2cd2l, Crocc, Adnp, Suco, Dhdds, Angptl6, Strip1,
Usp4, Mthfr, Clcn6, Mlx, Hsd17b1, Coasy, Arhgap12, Mfsd1, Chac2, Epb41l4b, Tes, Dhrs7, Ccnd3, Ube3c, Tulp3, Sephs2, Gng7, Ttll13, Ndel1, Efna1, Hps5, Gtf2h1, Tfg, Slc43a2, Iqce,
Brat1, Slc35e4, Sema4b, Lrrc31, Tmem147, Pde4b, Cltc, Tubb4b, Zfp143, Palb2, Dctn5, Dync2i2, Fbxo10, Atg12, Ap3s1, Eif4a1, Pgrmc2, Ptgr3, Tshz1, Nsrp1, Irf8, Grcc10, Pitpnm1, Kbtbd13, Fcgr3,
Ehd1, Tmem150c, Mtdh, Yif1b, Gm3667, Spty2d1, Blcap, Ankrd12, Il9r, Gphn, Ndufs7, BC107364, Tuba1c, Acat1, Mrm1, Impdh1, Cfap298, Smarcc2, Map2k7, Trerf1, Shb, Dgat2, Fmc1, Rac1, Lrrc8a
